Organism: Homo sapiens
Source: Gene Ontology annotations
Aspect: molecular function
Evidence codes: IDA direct assay

Genes annotated directly (1):
- DARS2 (aspartyl-tRNA synthetase 2, mitochondrial): enables, IDA PMID:15779907; IDA PMID:17384640

GO term: aspartate-tRNA(Asn) ligase activity
Catalysis of the reaction: tRNA(Asx) + L-aspartate + ATP = aspartyl-tRNA(Asx) + diphosphate + AMP.
Identifier: GO:0050560
Synonyms: aspartate-tRNAAsn ligase activity
Parent terms: is a aminoacyl-tRNA ligase activity
